Organism: Homo sapiens
Source: DSigDB
Evidence: ChEMBL activity

Targets (2):
- GRIN1 (glutamate ionotropic receptor NMDA type subunit 1)
- GRIN2A (glutamate ionotropic receptor NMDA type subunit 2A)

Compound: memantine
